# positive regulation of mast cell differentiation

Organism: Sus scrofa
Source: Gene Ontology annotations
Aspect: biological process
Evidence codes: IEA electronic annotation

Any process that increases the rate, frequency or extent of mast cell differentiation, the process in which a relatively unspecialized myeloid precursor cell acquires the specialized features of a mast cell. A mast cell is a cell that is found in almost all tissues containing numerous basophilic granules and capable of releasing large amounts of histamine and heparin upon activation.

Genes annotated directly (1):
- PLA2G3 (phospholipase A2 group III): involved in, IEA

Identifier: GO:0060376
Parent terms: is a positive regulation of myeloid leukocyte differentiation; is a regulation of mast cell differentiation
Regulates: positively regulates mast cell differentiation
